renal outer medulla development (GO:0072054)
Mus musculus, miEAA, GO Annotations indirect mature

microRNAs (9):
mmu-miR-690, mmu-miR-434-3p, mmu-miR-9-5p, mmu-miR-680, mmu-miR-324-3p, mmu-miR-200a-3p, mmu-miR-203-5p, mmu-miR-7b-5p, mmu-miR-185-5p
